glycosylphosphatidylinositol-N-acetylglucosaminyltransferase (GPI-GnT) complex
Homo sapiens, Gene Ontology annotations

An enzyme complex that catalyzes the transfer of GlcNAc from UDP-GlcNAc to an acceptor phosphatidylinositol, the first step in the production of GPI anchors for cell surface proteins. The complex contains PIG-A, PIG-C, PIG-H, PIG-Q, PIG-P, and DPM2 in human, and Eri1p, Gpi1p, Gpi2p, Gpi15p, Gpi19p, and Spt14p in budding yeast.

Identifier: GO:0000506
Synonyms: GPI-GlcNAc transferase complex; GPI-GnT complex; GPI-N-acetylglucosaminyltransferase complex
Parent terms: is a membrane protein complex; is a endoplasmic reticulum protein-containing complex; is a transferase complex; part of endoplasmic reticulum membrane
Aspect: cellular component
Evidence codes: IBA biological aspect of ancestor; IDA direct assay; IEA electronic annotation; IPI physical interaction; TAS traceable author statement

Genes annotated directly (7):
- DPM2 (dolichyl-phosphate mannosyltransferase subunit 2, regulatory): part of, IDA PMID:10944123; IDA PMID:16162815; IPI PMID:16162815; TAS PMID:16280320
- PIGA (phosphatidylinositol glycan anchor biosynthesis class A): part of, IDA PMID:16162815; IPI PMID:16162815; IEA; IBA
- PIGC (phosphatidylinositol glycan anchor biosynthesis class C): part of, IDA PMID:10944123; IDA PMID:16162815; IPI PMID:16162815; IBA
- PIGH (phosphatidylinositol glycan anchor biosynthesis class H): part of, IDA PMID:10944123; IDA PMID:16162815; IPI PMID:16162815; IEA; 1 more
- PIGP (phosphatidylinositol glycan anchor biosynthesis class P): part of, IDA PMID:10944123; IDA PMID:16162815; IPI PMID:16162815
- PIGQ (phosphatidylinositol glycan anchor biosynthesis class Q): part of, IDA PMID:16162815; IPI PMID:16162815; IEA
- PIGY (phosphatidylinositol glycan anchor biosynthesis class Y): part of, IDA PMID:16162815; IPI PMID:16162815; IBA
